Curated Gene Ontology annotations of one organism
Evidence codes: EXP inferred from experiment; IPI physical interaction; ISS sequence or structural similarity

extracellular region (cellular component, GO:0005576)
- Q9XZK2 (Omega-conotoxin SO-3): located in, ISS
- P28881 (Omega-conotoxin SVIB): located in, EXP PMID:1390774
- P0CE77 (Mu-conotoxin SIIIB): located in, EXP PMID:18522941
- Q86DU6 (Mu-conotoxin SIIIA): located in, EXP PMID:18522941
- P28879 (Alpha-conotoxin SII): located in, EXP PMID:1390774
- P0C837 (Contryphan-S): located in, EXP PMID:17902199
- P0DQY7 (Conotoxin SIVC): located in, EXP PMID:36422973
- P0C349 (Mu-conotoxin SIIIC): located in, EXP PMID:17142296
- P0C828 (Conotoxin SIVA): located in, EXP PMID:9819194
- P15471 (Alpha-conotoxin SI): located in, EXP PMID:3196703
- P28880 (Omega-conotoxin SVIA): located in, EXP PMID:1390774
- P05487 (Conopressin-S): located in, EXP PMID:3680228
- P0CB20 (Con-ikot-ikot): located in, EXP PMID:19481459
- SO6 (Delta-conotoxin SVIE): located in, EXP PMID:11683628

identical protein binding (molecular function, GO:0042802)
- P0CB20: enables, IPI with UniProtKB:P0CB20 PMID:25103405

protein binding (molecular function, GO:0005515)
- P0CB20: enables, IPI with UniProtKB:P19491-2 PMID:25103405

Organism: Conus striatus
